MPPE1
Homo sapiens, Enrichr library BioPlex 2017

Set type: proteins that physically interact with the named protein or belong to its complex
Resource: http://bioplex.hms.harvard.edu/

Genes (70):
ABCA3, ADAM10, ALG12, ALG9, AMIGO1, ATF6B, B4GALT7, BACE2, BPNT2, BTN2A2, CANX, CCPG1, CGRRF1, CHST12, CMTM4, CNTNAP3B, CSGALNACT2, DHFR2, DIPK1A, ECEL1, EDEM1, ENTREP3, ERMP1, EXT1, EXTL3,
FKRP, FUT8, FZD2, GALNT12, GALNT4, GALNT7, GAS6, GINM1, GLB1L2, GPC4, HSPA5, HTATIP2, HYAL2, ICAM4, LARGE2, LMF2, LOC100294276, LRFN3, LRP12, LRRC3, MR1, NXPE3, PBXIP1, PIGB, PLXNA2,
PLXNB2, POMT1, POMT2, SEMA6A, SPPL2B, SUN1, SUN2, SUSD1, TMBIM6, TMEM132A, TMEM186, TMEM192, TMEM214, TMEM39A, TMEM59L, TXNDC15, UGT3A2, UGT8, USP30, UXS1
